Relations of Homo sapiens MED4 in curated interaction databases, through Pathway Commons

MED4 interacts with A2M (IntAct/BioGRID) [PMID 25281560]; ACAD11 (BioGRID) [PMID 24981860]; ACAP2 (IntAct/BioGRID) [PMID 25281560]; ACTR1A (IntAct/BioGRID) [PMID 25281560]; ADSL (IntAct/BioGRID) [PMID 25281560]; AHCY (IntAct) [PMID 28877994]; AHI1 (IntAct/BioGRID) [PMID 26638075]; AHNAK (IntAct/BioGRID) [PMID 25281560]; ALB (IntAct/BioGRID) [PMID 25281560]; ALMS1 (IntAct/BioGRID) [PMID 25281560]; AMD1 (IntAct/BioGRID) [PMID 25281560]; AMOT (IntAct/BioGRID) [PMID 25281560, 25416956, 32296183, 33961781]; ANKRD26 (IntAct/BioGRID) [PMID 25281560]; AP2A1 (IntAct/BioGRID) [PMID 25281560]; AP2M1 (IntAct/BioGRID/HPRD) [PMID 16189514]; APLP1 (IntAct) [PMID 21293490]; APLP2 (IntAct) [PMID 21293490]; APOA2 (BioGRID) [PMID 24981860]; APP (IntAct) [PMID 21293490]; AR (IntAct/BioGRID) [PMID 33640491]; ARHGEF6 (IntAct/BioGRID) [PMID 25281560, 33961781]; ARHGEF7 (IntAct/BioGRID) [PMID 25281560, 33961781]; ARRB2 (IntAct/BioGRID) [PMID 25281560]; ATF7IP (IntAct/HPRD) [PMID 15231748]; ATF7IP2 (BioGRID) [PMID 32296183].
MED4 interacts with ATG16L1 (BioGRID) [PMID 30196744]; ATG2B (IntAct/BioGRID) [PMID 25281560]; ATP5F1C (IntAct/BioGRID) [PMID 25281560]; ATP5IF1 (IntAct/BioGRID) [PMID 25281560]; ATP5PB (IntAct/BioGRID) [PMID 25281560]; ATP5PD (IntAct/BioGRID) [PMID 25281560]; ATP6V1B2 (IntAct/BioGRID) [PMID 25281560]; BAG6 (IntAct/BioGRID) [PMID 25281560]; BCLAF1 (IntAct/BioGRID) [PMID 25281560]; BIRC5 (IntAct/BioGRID) [PMID 28514442]; BRD3 (BioGRID) [PMID 30554943]; BRD4 (BioGRID) [PMID 30554943, 32416067]; BRIX1 (IntAct/BioGRID) [PMID 25281560]; BUB1B (IntAct/BioGRID) [PMID 25281560]; C1orf216 (IntAct/BioGRID) [PMID 25416956]; C2CD3 (IntAct/BioGRID) [PMID 25281560]; C3 (IntAct/BioGRID) [PMID 25281560]; CAMSAP1 (IntAct/BioGRID) [PMID 25281560]; CAP2 (IntAct/BioGRID) [PMID 25281560]; CBX4 (HPRD) [PMID 15175163]; CCAR1 (IntAct/BioGRID) [PMID 25281560]; CCDC138 (IntAct/BioGRID) [PMID 25281560, 33961781]; CCDC14 (IntAct/BioGRID) [PMID 25281560, 33961781, 34079125]; CCDC146 (IntAct/BioGRID) [PMID 25416956]; CCDC18 (IntAct/BioGRID) [PMID 25281560].
MED4 interacts with CCDC22 (IntAct/BioGRID) [PMID 25281560]; CCDC61 (IntAct/BioGRID) [PMID 25281560]; CCDC66 (IntAct/BioGRID) [PMID 25281560]; CCDC77 (IntAct/BioGRID) [PMID 25281560]; CCHCR1 (IntAct/BioGRID) [PMID 25416956, 29892012, 32296183]; CCNC (IntAct/BioGRID/HPRD) [PMID 15175163, 24981860, 25281560, 26186194, 28514442, 33961781 and 1 more]; CCNH (IntAct) [PMID 33707221]; CCP110 (IntAct/BioGRID) [PMID 25281560]; CD2AP (IntAct/BioGRID) [PMID 25281560]; CDC5L (IntAct) [PMID 20467437]; CDK11A (IntAct/BioGRID) [PMID 25281560]; CDK11B (HPRD) [PMID 15175163]; CDK19 (IntAct/BioGRID) [PMID 15175163, 23602568, 24981860, 26186194, 28514442, 32707033 and 2 more]; CDK7 (IntAct) [PMID 33707221]; CDK8 (IntAct/BioGRID/HPRD) [PMID 15175163, 23602568, 24981860, 25281560, 26186194, 26496610 and 5 more]; CENPE (BioGRID) [PMID 33961781]; CEP120 (IntAct/BioGRID) [PMID 26638075]; CEP128 (IntAct/BioGRID) [PMID 26638075]; CEP131 (IntAct/BioGRID) [PMID 25281560]; CEP135 (IntAct/BioGRID) [PMID 25281560, 26638075]; CEP152 (IntAct/BioGRID) [PMID 25281560]; CEP162 (IntAct/BioGRID) [PMID 25281560, 26638075]; CEP170 (IntAct/BioGRID) [PMID 25281560]; CEP290 (IntAct/BioGRID) [PMID 25281560, 26638075]; CEP350 (IntAct/BioGRID) [PMID 25281560].
MED4 interacts with CEP43 (IntAct/BioGRID) [PMID 25281560]; CEP55 (IntAct/BioGRID) [PMID 25281560]; CEP63 (IntAct/BioGRID) [PMID 26638075]; CEP72 (IntAct/BioGRID) [PMID 25281560]; CEP89 (IntAct/BioGRID) [PMID 26638075]; CHPF (IntAct/BioGRID) [PMID 27173435]; CIP2A (IntAct/BioGRID) [PMID 25281560]; CKAP5 (IntAct/BioGRID) [PMID 25281560]; CLINT1 (IntAct/BioGRID) [PMID 25281560]; CNOT1 (IntAct/BioGRID) [PMID 25281560]; CNOT10 (IntAct/BioGRID) [PMID 25281560]; CNOT11 (IntAct/BioGRID) [PMID 25281560]; CNTRL (IntAct/BioGRID) [PMID 26638075]; CNTROB (IntAct/BioGRID) [PMID 25281560]; COPS2 (BioGRID) [PMID 17438371]; CORO1C (IntAct/BioGRID) [PMID 25281560]; CP (IntAct/BioGRID) [PMID 25281560]; CPSF3 (IntAct/BioGRID) [PMID 25281560]; CPSF7 (IntAct/BioGRID) [PMID 25281560]; CRCP (BioGRID) [PMID 24981860]; CRIPT (IntAct/BioGRID) [PMID 25281560]; CSNK2A2 (IntAct/BioGRID) [PMID 25281560]; CSPP1 (IntAct/BioGRID) [PMID 25281560]; CTDP1 (BioGRID) [PMID 16239144]; CTNNBL1 (IntAct/BioGRID) [PMID 25416956].
MED4 interacts with CTTN (IntAct) [PMID 28877994]; CYCS (IntAct/BioGRID) [PMID 25281560]; CYLD (IntAct/BioGRID) [PMID 25281560]; DBT (IntAct/BioGRID) [PMID 25281560]; DCTN2 (IntAct/BioGRID) [PMID 25281560]; DCTN3 (IntAct/BioGRID) [PMID 25281560]; DENND4C (IntAct/BioGRID) [PMID 25281560]; DHX40 (IntAct/BioGRID) [PMID 25281560]; DISC1 (IntAct) [PMID 31413325]; DLG5 (IntAct/BioGRID) [PMID 25281560]; DNAJB1 (IntAct/BioGRID) [PMID 25281560]; DNAJB13 (BioGRID) [PMID 33957083]; DPYSL3 (IntAct/BioGRID) [PMID 25281560]; DST (IntAct/BioGRID) [PMID 25281560]; DVL2 (IntAct/BioGRID) [PMID 25281560]; DZIP3 (IntAct/BioGRID) [PMID 25281560, 33961781]; ECD (IntAct/BioGRID) [PMID 25281560]; EDC4 (IntAct/BioGRID) [PMID 25281560]; EDRF1 (IntAct/BioGRID) [PMID 25281560]; EEF1E1 (IntAct/BioGRID) [PMID 25281560]; EIF3M (IntAct/BioGRID) [PMID 25281560]; ELAVL1 (BioGRID) [PMID 19322201]; EMD (BioGRID) [PMID 17620012]; ENTR1 (IntAct/BioGRID) [PMID 25281560]; EPAS1 (BioGRID) [PMID 23275444].
MED4 interacts with EPB41 (IntAct/BioGRID) [PMID 25281560]; EPB41L3 (IntAct/BioGRID) [PMID 25281560]; EPS15L1 (IntAct/BioGRID) [PMID 25281560]; ERBIN (IntAct/BioGRID) [PMID 25281560]; ERC1 (IntAct/BioGRID) [PMID 25281560]; ERCC2 (IntAct) [PMID 33707221]; ERCC3 (IntAct/BioGRID) [PMID 25281560, 33707221]; ESR1 (IntAct/BioGRID) [PMID 21182203, 31527615]; ESR2 (IntAct/BioGRID) [PMID 21182203, 29509190]; EWSR1 (BioGRID) [PMID 24999758]; EXOC1 (IntAct/BioGRID) [PMID 25281560]; EXOC4 (IntAct/BioGRID) [PMID 25281560]; EXOSC8 (IntAct/BioGRID) [PMID 25281560]; F5 (IntAct/BioGRID) [PMID 25281560]; FAM111B (IntAct/BioGRID) [PMID 25281560]; FAM13C (IntAct/BioGRID) [PMID 25416956]; FAM184A (BioGRID) [PMID 33957083]; FAM50A (IntAct/BioGRID) [PMID 25281560]; FAM91A1 (IntAct/BioGRID) [PMID 25281560]; FBXL19 (BioGRID) [PMID 33961781]; FBXW7 (BioGRID) [PMID 23322298, 25720964]; FGF12 (BioGRID) [PMID 33961781]; FIP1L1 (IntAct/BioGRID) [PMID 25281560]; FLII (IntAct/BioGRID) [PMID 25281560]; FLNB (IntAct/BioGRID) [PMID 25281560].
MED4 interacts with FOXJ3 (BioGRID) [PMID 12421765]; FRMD6 (IntAct/BioGRID) [PMID 25416956]; FTCD (IntAct/BioGRID) [PMID 25416956]; FZR1 (BioGRID) [PMID 33306668]; GCC1 (IntAct/BioGRID) [PMID 32296183]; GIT1 (IntAct/BioGRID) [PMID 25281560, 33961781]; GIT2 (IntAct/BioGRID) [PMID 25281560]; GLUD2 (IntAct/BioGRID) [PMID 25281560]; GLYR1 (IntAct/BioGRID) [PMID 25281560]; GNAO1 (IntAct/BioGRID) [PMID 25281560]; GTF2A1 (IntAct) [PMID 33707221]; GTF2A2 (IntAct) [PMID 33707221]; GTF2B (IntAct/BioGRID) [PMID 25281560, 33707221, 35271311]; GTF2E1 (IntAct) [PMID 33707221]; GTF2E2 (IntAct) [PMID 33707221]; GTF2F1 (IntAct/BioGRID) [PMID 25281560, 33707221]; GTF2F2 (IntAct) [PMID 33707221]; GTF2H1 (IntAct) [PMID 33707221]; GTF2H2 (IntAct) [PMID 33707221]; GTF2H3 (IntAct) [PMID 33707221]; GTF2H4 (IntAct) [PMID 33707221]; GTF2H5 (IntAct) [PMID 33707221]; H4C1 (BioGRID) [PMID 30804502]; H4C11 (BioGRID) [PMID 30804502]; H4C12 (BioGRID) [PMID 30804502].
MED4 interacts with H4C13 (BioGRID) [PMID 30804502]; H4C14 (BioGRID) [PMID 30804502]; H4C15 (BioGRID) [PMID 30804502]; H4C16 (BioGRID) [PMID 30804502]; H4C2 (BioGRID) [PMID 30804502]; H4C3 (BioGRID) [PMID 30804502]; H4C4 (BioGRID) [PMID 30804502]; H4C5 (BioGRID) [PMID 30804502]; H4C6 (BioGRID) [PMID 30804502]; H4C8 (BioGRID) [PMID 30804502]; H4C9 (BioGRID) [PMID 30804502]; HADHA (IntAct/BioGRID) [PMID 25281560]; HADHB (IntAct/BioGRID) [PMID 25281560]; HAUS1 (IntAct/BioGRID) [PMID 25281560, 25416956]; HAUS2 (IntAct/BioGRID) [PMID 25281560]; HAUS3 (IntAct/BioGRID) [PMID 25281560]; HAUS4 (IntAct/BioGRID) [PMID 25281560]; HAUS5 (IntAct/BioGRID) [PMID 25281560]; HAUS6 (IntAct/BioGRID) [PMID 25281560]; HAUS7 (IntAct/BioGRID) [PMID 25281560]; HAUS8 (IntAct/BioGRID) [PMID 25281560]; HBA1 (IntAct/BioGRID) [PMID 25281560]; HBA2 (IntAct/BioGRID) [PMID 25281560]; HBB (IntAct/BioGRID) [PMID 25281560]; HERC2 (BioGRID) [PMID 29511261].
MED4 interacts with HGS (IntAct/BioGRID) [PMID 32296183]; HNF4A (IntAct/BioGRID) [PMID 35140242]; HNRNPD (BioGRID) [PMID 26318153]; HNRNPH1 (BioGRID) [PMID 26760575]; HOMER1 (IntAct/BioGRID) [PMID 25281560, 33961781]; HPX (IntAct/BioGRID) [PMID 25281560]; HSPBP1 (IntAct/BioGRID) [PMID 25281560]; HUWE1 (BioGRID) [PMID 26344197]; IFIT5 (IntAct/BioGRID) [PMID 25281560]; IFT20 (IntAct/BioGRID) [PMID 25281560, 25416956, 29615496, 33961781]; IFT74 (IntAct/BioGRID) [PMID 25281560]; IFT81 (IntAct/BioGRID) [PMID 25281560]; INSYN1 (BioGRID) [PMID 33961781]; IP6K3 (IntAct/BioGRID) [PMID 32296183]; ITSN1 (IntAct) [PMID 35914814]; KANK2 (IntAct/BioGRID) [PMID 25281560]; KARS1 (IntAct/BioGRID) [PMID 25281560]; KAT5 (IntAct) [PMID 21293490]; KEAP1 (IntAct/BioGRID) [PMID 25281560]; KIAA0753 (IntAct/BioGRID) [PMID 25281560, 26638075]; KIF11 (IntAct/BioGRID) [PMID 25281560]; KIF14 (IntAct/BioGRID) [PMID 25281560]; KIF21B (IntAct/BioGRID) [PMID 26496610]; KIF3A (IntAct/BioGRID) [PMID 25281560]; KIF5A (IntAct/BioGRID) [PMID 25281560].
MED4 interacts with KIF5B (IntAct/BioGRID) [PMID 25281560]; KIF7 (IntAct/BioGRID) [PMID 25281560]; KIFC3 (IntAct/BioGRID) [PMID 25416956, 32296183]; KRAS (IntAct/BioGRID) [PMID 26496610]; KRT40 (BioGRID) [PMID 33961781]; LARP7 (IntAct/BioGRID) [PMID 25281560]; LCA5 (IntAct/BioGRID) [PMID 26638075]; LRBA (IntAct/BioGRID) [PMID 25281560]; LRRC47 (IntAct/BioGRID) [PMID 25281560]; LRRCC1 (IntAct/BioGRID) [PMID 28514442, 33961781]; LRRFIP1 (IntAct/BioGRID) [PMID 25416956]; LSM12 (IntAct/BioGRID) [PMID 25281560]; LUZP1 (IntAct/BioGRID) [PMID 25281560]; MAB21L3 (IntAct/BioGRID) [PMID 25416956]; MANF (IntAct/BioGRID) [PMID 25281560]; MAP1B (IntAct/BioGRID) [PMID 25281560]; MAP3K7 (IntAct/BioGRID) [PMID 25281560]; MAP7D3 (IntAct/BioGRID) [PMID 25281560]; MCRS1 (IntAct/BioGRID/HPRD) [PMID 16189514, 32296183]; MECOM (IntAct) [PMID 21293490]; MED1 (IntAct/BioGRID/HPRD) [PMID 15175163, 15989967, 20133760, 22939629, 24882805, 24981860 and 5 more]; MED10 (IntAct/BioGRID) [PMID 14576168, 14638676, 15175163, 15989967, 22939629, 24882805 and 6 more]; MED11 (IntAct/BioGRID/HPRD) [PMID 15175163, 22939629, 24882805, 24981860, 25281560, 26344197 and 3 more]; MED12 (IntAct/BioGRID/HPRD) [PMID 15175163, 20133760, 21293490, 22939629, 24981860, 25281560 and 4 more]; MED12L (BioGRID) [PMID 24981860, 33961781, 35271311].
MED4 interacts with MED13 (IntAct/BioGRID/HPRD) [PMID 12421765, 15175163, 22939629, 24981860, 25281560, 29568061 and 2 more]; MED13L (IntAct/BioGRID) [PMID 15175163, 24981860, 25281560, 33961781, 35271311]; MED14 (IntAct/BioGRID/HPRD) [PMID 15175163, 22939629, 24882805, 24981860, 25281560, 26344197 and 3 more]; MED15 (IntAct/BioGRID/HPRD) [PMID 15175163, 24882805, 24981860, 25281560, 26344197, 33707221 and 2 more]; MED16 (IntAct/BioGRID/HPRD) [PMID 15175163, 22939629, 24882805, 24981860, 25281560, 26344197 and 3 more]; MED17 (IntAct/BioGRID/HPRD) [PMID 15175163, 24882805, 24981860, 25281560, 26344197, 33707221 and 2 more]; MED18 (IntAct/BioGRID/HPRD) [PMID 15175163, 18250152, 20133760, 22939629, 24882805, 24981860 and 6 more]; MED19 (IntAct/BioGRID/HPRD) [PMID 14576168, 14638676, 15175163, 21729782, 24882805, 24981860 and 7 more]; MED20 (IntAct/BioGRID/HPRD) [PMID 15175163, 24882805, 24981860, 25281560, 26344197, 33707221 and 2 more]; MED21 (IntAct/BioGRID/HPRD) [PMID 15175163, 22939629, 24882805, 24981860, 25281560, 28514442 and 3 more]; MED22 (IntAct/BioGRID/HPRD) [PMID 15175163, 22939629, 24882805, 24981860, 25281560, 26344197 and 3 more]; MED23 (IntAct/BioGRID/HPRD) [PMID 15175163, 21293490, 24882805, 25281560, 33707221, 33961781 and 1 more]; MED24 (IntAct/BioGRID/HPRD) [PMID 15175163, 22939629, 24882805, 24981860, 25281560, 26344197 and 3 more]; MED25 (IntAct/BioGRID/HPRD) [PMID 15175163, 24882805, 25281560, 33707221, 33961781, 35271311]; MED26 (IntAct/BioGRID/HPRD) [PMID 15175163, 21729782, 24882805, 24981860, 25281560, 33961781 and 1 more]; MED27 (IntAct/BioGRID) [PMID 15175163, 22939629, 24882805, 24981860, 25281560, 26344197 and 3 more]; MED28 (IntAct/BioGRID/HPRD) [PMID 15175163, 20133760, 24882805, 24981860, 25281560, 33707221 and 2 more]; MED29 (IntAct/BioGRID/HPRD) [PMID 14638676, 15175163, 22939629, 24882805, 24981860, 25281560 and 4 more]; MED30 (BIND/IntAct/BioGRID/HPRD) [PMID 12584197, 15175163, 24882805, 24981860, 25281560, 33707221 and 2 more]; MED31 (IntAct/BioGRID/HPRD) [PMID 15175163, 24882805, 24981860, 25281560, 33707221, 33961781 and 1 more]; MED6 (IntAct/BioGRID/HPRD) [PMID 15175163, 22939629, 24882805, 24981860, 25281560, 26344197 and 3 more]; MED7 (IntAct/BioGRID/HPRD) [PMID 15175163, 24882805, 24981860, 25281560, 26186194, 28514442 and 3 more]; MED8 (IntAct/BioGRID/HPRD) [PMID 15175163, 22939629, 24882805, 24981860, 25281560, 26344197 and 3 more]; MED9 (IntAct/BioGRID/HPRD) [PMID 14638676, 15175163, 22939629, 24882805, 24981860, 25281560 and 4 more]; MESD (IntAct/BioGRID) [PMID 25281560].
MED4 interacts with MIB1 (IntAct/BioGRID) [PMID 25281560, 31462741]; MICAL3 (IntAct/BioGRID) [PMID 25281560]; MNAT1 (IntAct) [PMID 33707221]; MOB2 (IntAct/BioGRID) [PMID 25281560]; MOGS (IntAct/BioGRID) [PMID 25281560]; MPHOSPH9 (IntAct/BioGRID) [PMID 25281560]; MRFAP1 (IntAct/BioGRID) [PMID 25281560]; MRPS17 (IntAct/BioGRID) [PMID 25281560]; MRRF (IntAct/BioGRID) [PMID 25281560]; MYCBP2 (IntAct/BioGRID) [PMID 25281560]; MYH11 (IntAct/BioGRID) [PMID 26496610]; MYZAP (BioGRID) [PMID 24981860]; NAPA (IntAct) [PMID 28877994]; NAPG (IntAct) [PMID 28877994]; NAV1 (IntAct/BioGRID) [PMID 25281560]; NBN (IntAct/BioGRID) [PMID 25281560]; NCAPG (IntAct/BioGRID) [PMID 25281560]; NDC80 (IntAct/BioGRID) [PMID 25281560, 25416956, 34079125]; NDE1 (IntAct/BioGRID) [PMID 24722188]; NEK9 (IntAct/BioGRID) [PMID 25281560]; NIFK (BioGRID) [PMID 22939629]; NIN (IntAct/BioGRID) [PMID 25281560, 28718761]; NMRAL1 (BioGRID) [PMID 31796584]; NOP2 (IntAct/BioGRID) [PMID 25281560]; NOP56 (IntAct/BioGRID) [PMID 25281560].
MED4 interacts with NR1I3 (IntAct/BioGRID) [PMID 26186194, 28514442, 33961781]; NSFL1C (IntAct/BioGRID) [PMID 25281560]; NUDCD1 (IntAct) [PMID 29021621]; NUFIP2 (IntAct/BioGRID) [PMID 25281560]; NXF1 (BioGRID) [PMID 22658674]; ODF2 (IntAct/BioGRID) [PMID 25281560, 26638075]; ODF2L (IntAct/BioGRID) [PMID 25281560]; OFD1 (IntAct/BioGRID) [PMID 25281560]; OIP5 (IntAct/BioGRID) [PMID 32296183]; PAICS (IntAct/BioGRID) [PMID 25281560]; PCBD2 (IntAct/BioGRID) [PMID 20211142]; PCM1 (IntAct/BioGRID) [PMID 25281560, 26638075, 33961781, 34079125]; PCNT (IntAct/BioGRID) [PMID 25281560]; PDAP1 (IntAct/BioGRID) [PMID 25281560]; PDCD6 (IntAct/BioGRID) [PMID 25281560]; PDIA6 (IntAct/BioGRID) [PMID 25281560]; PDLIM5 (IntAct/BioGRID) [PMID 25281560]; PDRG1 (BioGRID) [PMID 24981860]; PHGDH (IntAct) [PMID 28877994]; PI4KA (IntAct/BioGRID) [PMID 25281560]; PIBF1 (IntAct/BioGRID) [PMID 25281560]; PIH1D1 (BioGRID) [PMID 24981860]; PIP4K2A (IntAct/BioGRID) [PMID 25281560]; PIP4K2B (IntAct/BioGRID) [PMID 25281560]; PIP4K2C (IntAct/BioGRID) [PMID 25281560].
MED4 interacts with PIP5K1A (IntAct/BioGRID) [PMID 25281560]; PLEKHA7 (IntAct) [PMID 28877994]; PLK1 (IntAct/BioGRID) [PMID 32707033]; PMAIP1 (IntAct/BioGRID) [PMID 25281560]; POC5 (IntAct/BioGRID) [PMID 26638075]; POLR1D (BioGRID) [PMID 24981860]; POLR1E (BioGRID) [PMID 24981860]; POLR1G (BioGRID) [PMID 24981860]; POLR1H (BioGRID) [PMID 24981860]; POLR2A (IntAct/BioGRID) [PMID 24981860, 25281560, 33707221, 35271311]; POLR2B (IntAct/BioGRID) [PMID 24981860, 25281560, 33707221, 35271311]; POLR2C (IntAct/BioGRID) [PMID 24981860, 33707221, 35271311]; POLR2D (IntAct/BioGRID) [PMID 24981860, 33707221, 35271311]; POLR2E (IntAct/BioGRID) [PMID 24981860, 33707221, 35271311]; POLR2F (IntAct/BioGRID) [PMID 24981860, 33707221]; POLR2G (IntAct/BioGRID) [PMID 24981860, 26496610, 33707221]; POLR2H (IntAct/BioGRID) [PMID 24981860, 33707221]; POLR2I (IntAct/BioGRID) [PMID 24981860, 33707221]; POLR2J (IntAct/BioGRID) [PMID 24981860, 33707221, 33961781]; POLR2K (IntAct/BioGRID) [PMID 24981860, 33707221, 35271311]; POLR2L (IntAct/BioGRID) [PMID 24981860, 33707221]; POLR2M (IntAct/BioGRID) [PMID 24981860]; POLR3B (BioGRID) [PMID 24981860]; POLR3D (BioGRID) [PMID 24981860]; POLR3E (BioGRID) [PMID 24981860].
MED4 interacts with POLR3H (BioGRID) [PMID 24981860]; PPFIA3 (BioGRID) [PMID 33961781]; PPM1G (BioGRID) [PMID 26344197]; PSMA2 (IntAct/BioGRID) [PMID 25281560]; PSMB1 (IntAct/BioGRID) [PMID 25281560]; PSMC5 (IntAct/BioGRID) [PMID 28514442, 33961781]; PSMD7 (IntAct/BioGRID) [PMID 25281560]; PSME3 (IntAct/BioGRID) [PMID 25281560]; PTPN22 (IntAct/BioGRID) [PMID 27880917]; PUM2 (BioGRID) [PMID 12421765]; QKI (BioGRID) [PMID 20133760]; QPCT (IntAct/BioGRID) [PMID 25281560]; RAB5A (IntAct/BioGRID) [PMID 25281560]; RAE1 (IntAct/BioGRID) [PMID 25281560]; RAF1 (BioGRID) [PMID 36244648]; RAI14 (IntAct/BioGRID) [PMID 25281560]; RANBP9 (IntAct/BioGRID) [PMID 25281560]; RARA (IntAct) [PMID 25303530]; RBM11 (IntAct/BioGRID) [PMID 25281560]; RBM14 (IntAct/BioGRID) [PMID 25281560]; RBM27 (IntAct/BioGRID) [PMID 25281560]; RCOR1 (BIND) [PMID 16079794]; RECQL5 (BioGRID) [PMID 24981860]; RET (BioGRID) [PMID 25281560, 26638075, 33961781, 34079125]; RFLNB (IntAct/BioGRID) [PMID 25281560].
MED4 interacts with RGPD5 (BioGRID) [PMID 33961781]; RGPD6 (BioGRID) [PMID 33961781]; RIOK1 (IntAct/BioGRID) [PMID 25281560]; RNF40 (BioGRID) [PMID 33961781]; RNPS1 (IntAct/BioGRID) [PMID 25281560]; RPA1 (BioGRID) [PMID 24332808]; RPA2 (BioGRID) [PMID 24332808]; RPA3 (BioGRID) [PMID 24332808]; RPAP2 (IntAct/BioGRID) [PMID 17643375, 24981860, 25281560]; RPN1 (IntAct) [PMID 28877994]; RPRD1A (BioGRID) [PMID 24981860]; RPRD1B (IntAct) [PMID 28877994]; RPRD2 (BioGRID) [PMID 24981860]; RPSA (IntAct) [PMID 28877994]; RRBP1 (IntAct) [PMID 28877994]; RRP1 (IntAct/BioGRID) [PMID 25281560]; RSL1D1 (IntAct/BioGRID) [PMID 25281560]; RSPRY1 (IntAct) [PMID 28877994]; RSRC2 (IntAct/BioGRID) [PMID 25281560]; SAFB (IntAct) [PMID 28877994]; SASS6 (IntAct/BioGRID) [PMID 26638075]; SCAF4 (BioGRID) [PMID 24981860]; SCO1 (IntAct/BioGRID) [PMID 25281560]; SCRIB (IntAct/BioGRID) [PMID 25281560]; SDC4 (IntAct) [PMID 28877994].
MED4 interacts with SDCBP (IntAct/BioGRID) [PMID 25416956]; SDCBP2 (IntAct/BioGRID) [PMID 27107012]; SDE2 (IntAct/BioGRID) [PMID 25281560]; SEC13 (IntAct/BioGRID) [PMID 26186194, 28877994, 33961781]; SEC23A (IntAct) [PMID 28877994]; SEC23B (IntAct) [PMID 28877994]; SEC24C (IntAct) [PMID 28877994]; SEC61A1 (IntAct/BioGRID) [PMID 25281560]; SEH1L (IntAct) [PMID 28877994]; SEMA7A (IntAct) [PMID 28877994]; SEPHS1 (IntAct) [PMID 28877994]; SEPTIN2 (IntAct) [PMID 28877994]; SEPTIN7 (IntAct) [PMID 28877994]; SERF1A (IntAct/BioGRID) [PMID 25281560]; SERF1B (IntAct/BioGRID) [PMID 25281560]; SERPINH1 (IntAct) [PMID 28877994]; SET (IntAct) [PMID 28877994]; SETD1A (IntAct) [PMID 28877994]; SF1 (IntAct) [PMID 28877994]; SFPQ (IntAct) [PMID 28877994]; SGF29 (IntAct/BioGRID) [PMID 25416956, 28877994]; SGTA (IntAct) [PMID 28877994]; SH3GL1 (IntAct) [PMID 28877994]; SH3GLB2 (IntAct/BioGRID) [PMID 25281560]; SH3KBP1 (IntAct) [PMID 28877994].
MED4 interacts with SHKBP1 (IntAct) [PMID 28877994]; SHTN1 (IntAct/BioGRID) [PMID 25281560]; SIPA1L3 (IntAct) [PMID 28877994]; SKA1 (IntAct/BioGRID) [PMID 25281560]; SKA3 (IntAct/BioGRID) [PMID 25281560]; SLBP (IntAct) [PMID 28877994]; SLK (IntAct/BioGRID) [PMID 25281560]; SMAD1 (BioGRID) [PMID 27703004]; SMAD2 (BioGRID) [PMID 27703004]; SMAD3 (BioGRID) [PMID 27703004]; SMAD9 (BioGRID) [PMID 27703004]; SMARCD1 (IntAct/BioGRID) [PMID 25416956, 26344197, 32296183]; SMARCE1 (IntAct/BioGRID) [PMID 25416956]; SMN1 (IntAct) [PMID 28877994]; SMN2 (IntAct) [PMID 28877994]; SMTN (IntAct) [PMID 28877994]; SNAP29 (IntAct/BioGRID) [PMID 25281560, 33961781]; SNRNP70 (IntAct) [PMID 28877994]; SNRPG (IntAct/BioGRID) [PMID 25281560]; SNW1 (IntAct) [PMID 20467437, 28877994]; SNX1 (IntAct/BioGRID) [PMID 25281560]; SNX9 (IntAct) [PMID 28877994]; SORBS1 (IntAct) [PMID 28877994]; SORBS2 (IntAct) [PMID 28877994]; SPAG5 (IntAct/BioGRID) [PMID 25281560].
MED4 interacts with SPAG9 (IntAct/BioGRID) [PMID 25281560]; SPC24 (IntAct/BioGRID) [PMID 25281560]; SPICE1 (IntAct/BioGRID) [PMID 25281560, 26638075]; SPINT1 (IntAct) [PMID 28877994]; SPTAN1 (IntAct/BioGRID) [PMID 25281560, 28877994]; SPTBN1 (IntAct) [PMID 28877994]; SQSTM1 (IntAct/BioGRID) [PMID 25281560, 28877994]; SRC (IntAct) [PMID 28877994]; SRP68 (IntAct/BioGRID) [PMID 25281560]; SRRM1 (IntAct/BioGRID) [PMID 25281560]; SRRM2 (IntAct) [PMID 28877994]; SRRT (IntAct) [PMID 28877994]; SRSF5 (IntAct/BioGRID) [PMID 25281560]; SSNA1 (IntAct/BioGRID) [PMID 25281560]; SSR1 (IntAct) [PMID 28877994]; SSX2IP (IntAct/BioGRID) [PMID 25281560]; SSX3 (IntAct/BioGRID) [PMID 25416956, 32296183]; STN1 (BioGRID) [PMID 20133760]; STOML2 (IntAct) [PMID 28877994]; STON2 (IntAct) [PMID 28877994]; SUPT16H (IntAct/BioGRID) [PMID 25281560]; SYCE2 (IntAct/BioGRID) [PMID 32296183, 33961781]; TACC2 (HPRD) [PMID 15175163]; TADA2A (BioGRID) [PMID 20508642]; TADA2B (BioGRID) [PMID 35271311].
MED4 interacts with TAX1BP1 (IntAct/BioGRID) [PMID 25281560, 33961781]; TBC1D31 (IntAct/BioGRID) [PMID 25281560]; TBK1 (IntAct/BioGRID) [PMID 25281560]; TBP (IntAct) [PMID 33707221]; TCEA1 (IntAct/BioGRID) [PMID 25281560]; TCHP (IntAct/BioGRID) [PMID 25281560]; TCL1B (IntAct/BioGRID) [PMID 26186194, 28514442, 33961781]; THOC2 (IntAct/BioGRID) [PMID 25281560]; THRAP3 (IntAct/BioGRID) [PMID 25281560]; TLE5 (IntAct/BioGRID) [PMID 25416956]; TLN1 (IntAct/BioGRID) [PMID 25281560]; TNFAIP8 (IntAct/BioGRID/HPRD) [PMID 16189514, 25416956, 32296183]; TNFAIP8L1 (IntAct/BioGRID) [PMID 32296183]; TNRC6A (BioGRID) [PMID 28813667]; TNRC6B (IntAct/BioGRID) [PMID 25281560]; TP53BP1 (IntAct/BioGRID) [PMID 29656893]; TP53BP2 (IntAct/BioGRID) [PMID 25281560]; TPTE2 (IntAct/BioGRID) [PMID 27880917]; TRIM25 (IntAct/BioGRID) [PMID 25281560]; TRIM67 (BioGRID) [PMID 36215168]; TRIP11 (IntAct/BioGRID) [PMID 27173435]; TRIP4 (BioGRID) [PMID 20133760]; TTC28 (IntAct/BioGRID) [PMID 25281560]; TTLL5 (IntAct/BioGRID) [PMID 25281560]; TXLNA (IntAct/BioGRID) [PMID 25281560, 25416956, 32296183, 33961781].
MED4 interacts with TXLNB (IntAct/BioGRID) [PMID 28514442, 32296183, 33961781]; TXLNG (IntAct/BioGRID) [PMID 25281560]; TXNDC9 (IntAct/BioGRID) [PMID 25281560]; UBAP2L (IntAct/BioGRID) [PMID 25281560]; UBE2O (IntAct/BioGRID) [PMID 25281560]; UBR5 (BioGRID) [PMID 31365120]; USHBP1 (IntAct/BioGRID) [PMID 25416956, 32296183]; USP15 (IntAct/BioGRID) [PMID 25281560]; UTRN (IntAct/BioGRID) [PMID 25281560]; UXT (BioGRID) [PMID 24981860]; VDR (BioGRID) [PMID 10235266]; WDR33 (IntAct/BioGRID) [PMID 25281560]; WDR90 (IntAct/BioGRID) [PMID 25281560]; WDTC1 (BioGRID) [PMID 12421765]; WNK1 (IntAct/BioGRID) [PMID 25281560]; WRAP73 (IntAct/BioGRID) [PMID 25281560]; WWP2 (BioGRID) [PMID 35331737]; XRCC4 (IntAct/BioGRID) [PMID 25281560, 33961781]; XRN1 (IntAct/BioGRID) [PMID 25281560]; ZC3H13 (BioGRID) [PMID 20133760]; ZC3H15 (IntAct/BioGRID) [PMID 25281560]; ZCCHC10 (BioGRID) [PMID 33961781]; ZFYVE16 (IntAct/BioGRID) [PMID 25281560]; ZMAT2 (IntAct/BioGRID) [PMID 25281560]; ZNF638 (IntAct/BioGRID) [PMID 25281560].
MED4 interacts with ZRANB1 (BioGRID) [PMID 35944360]; ZYX (IntAct/BioGRID) [PMID 25281560].
MED4 is in a complex with ACAD8 (CORUM) [PMID 10235267]; ACTB (CORUM) [PMID 17620012]; BANF2 (CORUM) [PMID 17620012]; CCNC (CORUM) [PMID 10198638, 15175163]; CDK19 (CORUM) [PMID 15175163]; CDK8 (CORUM) [PMID 10198638, 15175163]; CHD4 (CORUM) [PMID 17620012]; DPY30 (CORUM) [PMID 17620012]; EMD (CORUM) [PMID 17620012]; H3C1 (CORUM) [PMID 17620012]; H3C10 (CORUM) [PMID 17620012]; H3C11 (CORUM) [PMID 17620012]; H3C12 (CORUM) [PMID 17620012]; H3C2 (CORUM) [PMID 17620012]; H3C3 (CORUM) [PMID 17620012]; H3C4 (CORUM) [PMID 17620012]; H3C6 (CORUM) [PMID 17620012]; H3C7 (CORUM) [PMID 17620012]; H3C8 (CORUM) [PMID 17620012]; HDAC1 (CORUM) [PMID 17620012]; HDAC3 (CORUM) [PMID 17620012]; LMNB1 (CORUM) [PMID 17620012]; MED1 (IntAct/CORUM) [PMID 9637681, 10198638, 10235266, 10235267, 14576168, 14638676 and 3 more]; MED10 (IntAct/CORUM) [PMID 10198638, 14576168, 14681455, 15175163, 35725906]; MED11 (IntAct/CORUM) [PMID 14576168, 14638676, 14681455, 15175163, 35725906].
MED4 is in a complex with MED12 (CORUM) [PMID 9637681, 10198638, 10235266, 10235267, 15175163]; MED13 (CORUM) [PMID 9637681, 10198638, 10235266, 10235267, 14576168, 15175163]; MED13L (CORUM) [PMID 14576168, 15175163]; MED14 (IntAct/CORUM) [PMID 9637681, 10198638, 10235266, 10235267, 14576168, 14681455 and 3 more]; MED15 (IntAct/CORUM) [PMID 10235267, 14576168, 14681455, 15175162, 15175163, 35725906]; MED16 (IntAct/CORUM) [PMID 9637681, 10198638, 10235266, 14576168, 14681455, 15175162 and 2 more]; MED17 (IntAct/CORUM) [PMID 9637681, 10198638, 10235266, 10235267, 14576168, 14638676 and 4 more]; MED18 (IntAct/CORUM) [PMID 14576168, 14638676, 14681455, 15175162, 15175163, 35725906]; MED19 (IntAct/CORUM) [PMID 14576168, 14638676, 14681455, 15175163, 35725906]; MED20 (IntAct/CORUM) [PMID 14576168, 14681455, 15175163, 35725906]; MED21 (IntAct/CORUM) [PMID 10198638, 14576168, 14681455, 15175163, 35725906]; MED22 (IntAct/CORUM) [PMID 14576168, 14638676, 14681455, 15175163, 35725906]; MED23 (IntAct/CORUM) [PMID 9637681, 10235266, 10235267, 14576168, 14681455, 15175162 and 2 more]; MED24 (IntAct/CORUM) [PMID 9637681, 10198638, 10235266, 10235267, 14576168, 14681455 and 3 more]; MED25 (IntAct/CORUM) [PMID 10235267, 14576168, 14638676, 14681455, 15175163, 35725906]; MED26 (IntAct/CORUM) [PMID 9637681, 10235266, 10235267, 14576168, 14681455, 15175163 and 1 more]; MED27 (IntAct/CORUM) [PMID 10198638, 14576168, 14681455, 15175163, 35725906]; MED28 (IntAct/CORUM) [PMID 14681455, 15175163, 35725906]; MED29 (IntAct/CORUM) [PMID 14576168, 14638676, 14681455, 15175163, 35725906]; MED30 (IntAct/CORUM) [PMID 14576168, 14681455, 15175163, 35725906]; MED31 (IntAct/CORUM) [PMID 10198638, 14576168, 14681455, 15175163, 35725906]; MED6 (IntAct/CORUM) [PMID 9637681, 10198638, 10235266, 10235267, 14576168, 14681455 and 3 more]; MED7 (IntAct/CORUM) [PMID 9637681, 10235266, 10235267, 14576168, 14681455, 15175162 and 2 more]; MED8 (IntAct/CORUM) [PMID 10235267, 14576168, 14638676, 14681455, 15175163, 35725906]; MED9 (IntAct/CORUM) [PMID 14681455, 15175163, 35725906].
MED4 is in a complex with NMI (CORUM) [PMID 17620012]; OPA1 (CORUM) [PMID 14576168]; RBL1 (CORUM) [PMID 17620012]; RBL2 (CORUM) [PMID 17620012]; RCOR1 (CORUM) [PMID 17620012]; RXRB (CORUM) [PMID 9637681, 10235266]; SAP18 (CORUM) [PMID 17620012]; SMARCB1 (CORUM) [PMID 17620012]; SMARCC1 (CORUM) [PMID 17620012]; SMARCC2 (CORUM) [PMID 17620012]; SPTAN1 (CORUM) [PMID 17620012]; TBL1XR1 (CORUM) [PMID 17620012]; TBL1Y (CORUM) [PMID 17620012]; THRA (CORUM) [PMID 10198638]; THRAP3 (CORUM) [PMID 10198638]; TRIM28 (CORUM) [PMID 17620012]; VDR (CORUM) [PMID 9637681, 10235266].